spastic paraplegia 86, autosomal recessive
Homo sapiens, GenCC gene-disease validity submissions

Identifier: MONDO:0030673

Genes (1):
- ABHD16A (abhydrolase domain containing 16A, phospholipase): moderate (autosomal recessive, Ambry Genetics); strong (autosomal recessive, Labcorp Genetics (formerly Invitae)) PMID:34587489 PMID:34866177; strong (autosomal recessive, G2P) PMID:34587489; strong (autosomal recessive, PanelApp Australia) PMID:34587489; 1 more
